Organism: Saccharomyces cerevisiae S288C
Source: Alliance of Genome Resources disease annotations
Evidence codes: IEA electronic annotation

Associated genes (1):
- NDC1 (Ndc1p): implicated via orthology, IEA based on NDC1 (Hsa)

Disease: neurodevelopmental disorder with achalasia, polyneuropathy, and alacrima
A syndrome characterized by mild developmental delay/impaired intellectual development, variable achalasia, and peripheral motor polyneuropathy without endocrine abnormalities  that has material basis in homozygous mutation in the NDC1 gene (610115) on chromosome 1p32.
Identifier: DOID:0070807
Synonyms: NEDAPA
Parent terms: is a autosomal recessive disease; is a polyneuropathy; is a syndrome; is a Alacrima; is a Neurodevelopmental Disorders; is a achalasia
